# mmu-miR-12183-5p

Organism: Mus musculus
Source: DIANA-TarBase v9

Targets supported by HITS-CLIP (2):
- Nedd4 (neural precursor cell expressed, developmentally down-regulated 4)
- Rock1 (Rho-associated coiled-coil containing protein kinase 1)
